# CTP salvage (GO:0044211)

Organism: Homo sapiens
Source: miEAA, GO Annotations indirect mature

microRNAs (74):
- hsa-let-7b-5p
- hsa-miR-122b-5p
- hsa-miR-1252-5p
- hsa-miR-1289
- hsa-miR-140-3p
- hsa-miR-142-3p
- hsa-miR-143-3p
- hsa-miR-192-5p
- hsa-miR-199a-3p
- hsa-miR-199b-3p
- hsa-miR-215-5p
- hsa-miR-218-5p
- hsa-miR-222-5p
- hsa-miR-24-3p
- hsa-miR-25-3p
- hsa-miR-3125
- hsa-miR-3129-5p
- hsa-miR-3154
- hsa-miR-3195
- hsa-miR-32-5p
- hsa-miR-326
- hsa-miR-331-3p
- hsa-miR-342-5p
- hsa-miR-34a-5p
- hsa-miR-361-5p
- hsa-miR-3611
- hsa-miR-363-3p
- hsa-miR-367-3p
- hsa-miR-3916
- hsa-miR-3927-3p
- hsa-miR-4292
- hsa-miR-4422
- hsa-miR-4433b-3p
- hsa-miR-4484
- hsa-miR-4533
- hsa-miR-4651
- hsa-miR-4664-5p
- hsa-miR-4710
- hsa-miR-4712-3p
- hsa-miR-4722-5p
- hsa-miR-4755-3p
- hsa-miR-4770
- hsa-miR-4779
- hsa-miR-5092
- hsa-miR-518a-5p
- hsa-miR-527
- hsa-miR-548an
- hsa-miR-548aw
- hsa-miR-5681b
- hsa-miR-608
- hsa-miR-6088
- hsa-miR-6165
- hsa-miR-646
- hsa-miR-648
- hsa-miR-6737-5p
- hsa-miR-6747-5p
- hsa-miR-6768-3p
- hsa-miR-6791-5p
- hsa-miR-6802-5p
- hsa-miR-6804-5p
- hsa-miR-6812-5p
- hsa-miR-6815-5p
- hsa-miR-6819-5p
- hsa-miR-6828-5p
- hsa-miR-6831-5p
- hsa-miR-6835-3p
- hsa-miR-6852-5p
- hsa-miR-6859-5p
- hsa-miR-6865-5p
- hsa-miR-7155-5p
- hsa-miR-8060
- hsa-miR-92a-3p
- hsa-miR-92b-3p
- hsa-miR-936
